# proline metabolic process (GO:0006560)

Organism: Drosophila melanogaster
Source: FlyEnrichr library GO Biological Process GeneRIF Predicted zscore
Set type: genes predicted for the term from their co-expression with genes already linked to it

Genes (108):
Rh7 Gfrl 2mit tau cmpy Mob2 fred slgA Tob alphaSnap LpR1 sdt eys rdgB nSyb sgg Galphaq Nrx-1 Cow bdl shi Lpin Cadps Tace qvr
Syt4 Hs3st-A wit Nep4 comt Ten-a Pka-C1 ninaB pHCl-1 miple1 Plc21C Lrp4 nwk Atpalpha inaD Sik2 Lgr1 rut Rab3 ths Oamb per 5-HT2B Aplip1 Pdfr
csw fwe Fbxl4 CaMKII norpA Dap160 Tusp Appl CASK Pde6 Ggamma1 cpo Sh ninaE rg stmA futsch 5-HT1A Ddc unc79 Irk2 Nep3 Ace Schip1 repo
Pdp1 Dscam2 Amph Mhcl Lar Shal Actbeta Snap25 anchor bchs Nlg2 ninaC ps Octalpha2R tow mGluR Pur-alpha dlg1 cpx Galphao Alk t lap Syt1 Nlg3
trp dnc List brp Syn DopEcR Cds unc-104
